Organism: Homo sapiens
Source: Harmonizome dataset HMDB Metabolites of Enzymes
Set type: metabolite
Association: protein-metabolite associations by manual literature curation
Measurement: association by literature curation

Genes (34):
APOA1 APOA4 APOA5 APOB APOC3 APOE CD36 CEL CES1 CETP CPT1A CPT1B CPT2 DGAT1 DGAT2 LIPA LIPC LIPE LIPF LIPG LPL MGLL MOGAT1 MOGAT2 MOGAT3
MTTP P4HB PLB1 PNLIP PNLIPRP1 PNLIPRP2 PNPLA3 PNPLA4 SLC27A1

Gene set: TG(22:5(7Z,10Z,13Z,16Z,19Z)/20:1(11Z)/22:6(4Z,7Z,10Z,13Z,16Z,19Z))
Link: http://www.hmdb.ca/metabolites/HMDB55838
